# pyruvate dehydrogenase complex (GO:0045254)

Organism: Homo sapiens
Source: miEAA, GO Annotations indirect mature

microRNAs (84):
- hsa-let-7b-5p
- hsa-miR-106a-5p
- hsa-miR-106b-5p
- hsa-miR-10b-5p
- hsa-miR-1260b
- hsa-miR-128-3p
- hsa-miR-1295b-3p
- hsa-miR-130b-5p
- hsa-miR-150-5p
- hsa-miR-15a-5p
- hsa-miR-16-5p
- hsa-miR-17-5p
- hsa-miR-181b-5p
- hsa-miR-181d-5p
- hsa-miR-186-3p
- hsa-miR-190a-3p
- hsa-miR-191-5p
- hsa-miR-193b-3p
- hsa-miR-204-3p
- hsa-miR-20a-5p
- hsa-miR-20b-5p
- hsa-miR-216a-3p
- hsa-miR-22-3p
- hsa-miR-26b-5p
- hsa-miR-27a-3p
- hsa-miR-27b-3p
- hsa-miR-29c-3p
- hsa-miR-302a-3p
- hsa-miR-302b-3p
- hsa-miR-302c-3p
- hsa-miR-302d-3p
- hsa-miR-302e
- hsa-miR-3148
- hsa-miR-3153
- hsa-miR-320a-3p
- hsa-miR-320e
- hsa-miR-326
- hsa-miR-3674
- hsa-miR-3681-3p
- hsa-miR-372-3p
- hsa-miR-373-3p
- hsa-miR-410-3p
- hsa-miR-4482-3p
- hsa-miR-4646-5p
- hsa-miR-4668-5p
- hsa-miR-4731-5p
- hsa-miR-4732-5p
- hsa-miR-4761-5p
- hsa-miR-498-5p
- hsa-miR-5089-5p
- hsa-miR-512-3p
- hsa-miR-513a-5p
- hsa-miR-5192
- hsa-miR-519d-3p
- hsa-miR-520a-3p
- hsa-miR-520b-3p
- hsa-miR-520c-3p
- hsa-miR-520d-3p
- hsa-miR-520e-3p
- hsa-miR-520g-3p
- hsa-miR-520h
- hsa-miR-526b-3p
- hsa-miR-556-5p
- hsa-miR-5589-5p
- hsa-miR-610
- hsa-miR-615-3p
- hsa-miR-619-5p
- hsa-miR-627-3p
- hsa-miR-6506-5p
- hsa-miR-6731-5p
- hsa-miR-6733-5p
- hsa-miR-6739-5p
- hsa-miR-6747-3p
- hsa-miR-6752-3p
- hsa-miR-6778-3p
- hsa-miR-6832-5p
- hsa-miR-6844
- hsa-miR-7159-3p
- hsa-miR-8085
- hsa-miR-877-3p
- hsa-miR-93-5p
- hsa-miR-96-3p
- hsa-miR-98-5p
- hsa-miR-99a-5p
